Structure: medial valvula cerebelli
Species: Danio rerio
Database: Alliance of Genome Resources curated wild-type expression
Description: Medial division of the valvula cerebelli.
Identifier: ZFA:0000280
Synonyms: medial division; valvula cerebelli, pars medialis
Parent terms: is a anatomical entity; is a multi-tissue structure; part of valvula cerebelli
Aspect: zebrafish anatomy

Genes expressed here (21):
- cdh6 (cadherin 6): (Adult, RNA in situ) PMID:25612302
- gabbr1a (gamma-aminobutyric acid type B receptor subunit 1a): (Adult, immunohistochemistry) PMID:18633686
- kcnk10a (potassium two pore domain channel subfamily K member 10a): (Adult, RNA in situ) PMID:29074372
- mir133b (microRNA 133b): (Adult, RNA in situ) PMID:21447094
- mpz (myelin protein zero): (Adult, immunohistochemistry) PMID:21452240
- opn6a (opsin 6, group member a): (Adult, RNA in situ) PMID:26450929
- opn6b (opsin 6, group member b): (Adult, RNA in situ) PMID:26450929
- opn7a (opsin 7, group member a): (Adult, RNA in situ) PMID:26450929
- opn7b (opsin 7, group member b): (Adult, RNA in situ) PMID:26450929
- opn7c (opsin 7, group member c): (Adult, RNA in situ) PMID:26450929
- opn7d (opsin 7, group member d): (Adult, RNA in situ) PMID:26450929
- opn8a (opsin 8, group member a): (Adult, RNA in situ) PMID:26450929
- opn8b (opsin 8, group member b): (Adult, RNA in situ) PMID:26450929
- opn8c (opsin 8, group member c): (Adult, RNA in situ) PMID:26450929
- pcdh19 (protocadherin 19): (Adult, RNA in situ) PMID:25612302
- prl2 (prolactin 2): (Adult, RNA in situ) PMID:19584915
- septin3 (septin 3): (Adult, RNA in situ) PMID:28261064
- septin5a (septin 5a): (Adult, RNA in situ) PMID:28261064
- septin5b (septin 5b): (Adult, RNA in situ) PMID:28261064
- slco1c1 (solute carrier organic anion transporter family, member 1C1): (Adult, RNA in situ) PMID:31797746
- spred2b (sprouty related EVH1 domain containing 2b): (Adult, RNA in situ) PMID:27427471
